# tetrapyrrole binding (GO:0046906)

Organism: Homo sapiens
Source: miEAA, GO Annotations indirect mature

microRNAs (3):
- hsa-miR-1-3p
- hsa-miR-26b-5p
- hsa-miR-7113-5p
